aortic valve morphogenesis (GO:0003180)
Mus musculus, miEAA, GO Annotations indirect mature

microRNAs (82):
mmu-miR-3089-5p, mmu-miR-17-5p, mmu-miR-106b-5p, mmu-miR-223-3p, mmu-miR-129-5p, mmu-miR-139-5p, mmu-miR-301b-3p, mmu-miR-466k, mmu-miR-1928, mmu-miR-343, mmu-miR-298-5p, mmu-miR-497b, mmu-miR-181a-5p, mmu-miR-450b-5p, mmu-miR-804, mmu-miR-30e-5p, mmu-miR-146b-5p, mmu-miR-5135, mmu-miR-335-5p, mmu-miR-669c-3p, mmu-miR-221-3p, mmu-miR-181b-5p, mmu-miR-124-3p, mmu-miR-665-3p, mmu-miR-495-3p,
mmu-miR-202-3p, mmu-miR-130b-3p, mmu-miR-297a-5p, mmu-miR-146a-5p, mmu-miR-29b-3p, mmu-miR-34a-3p, mmu-miR-140-3p, mmu-miR-380-3p, mmu-miR-34c-5p, mmu-miR-1199-5p, mmu-miR-1a-3p, mmu-miR-497a-5p, mmu-miR-15a-5p, mmu-miR-466i-3p, mmu-miR-1194, mmu-miR-466f-3p, mmu-miR-222-3p, mmu-miR-1192, mmu-miR-466d-5p, mmu-miR-9-5p, mmu-miR-1195, mmu-miR-146a-3p, mmu-miR-376c-3p, mmu-miR-335-3p, mmu-miR-362-3p,
mmu-miR-329-3p, mmu-miR-340-5p, mmu-miR-466l-5p, mmu-miR-1894-5p, mmu-miR-19b-3p, mmu-miR-136-5p, mmu-miR-29b-2-5p, mmu-miR-18b-5p, mmu-miR-124-5p, mmu-miR-709, mmu-miR-152-3p, mmu-miR-20a-5p, mmu-miR-3065-5p, mmu-miR-3473c, mmu-miR-324-3p, mmu-miR-467f, mmu-miR-196a-5p, mmu-miR-34a-5p, mmu-miR-18a-5p, mmu-miR-201-5p, mmu-miR-466i-5p, mmu-miR-148a-3p, mmu-miR-145a-5p, mmu-miR-29a-3p, mmu-miR-712-5p,
mmu-miR-466q, mmu-miR-202-5p, mmu-miR-541-5p, mmu-miR-451a, mmu-miR-148b-3p, mmu-miR-425-5p, mmu-miR-196b-5p
